Organism: Homo sapiens
Source: ChEA3 tissue library, breast
Content: genes co-expressed with the factor in samples of this tissue

Co-expressed genes (300):
NDUFC1, ATP5PO, SMIM30, NDUFB3, ABRACL, SUMO1, ATP5PF, DPY30, HDDC2, ATP5MK, DYNLT1, GTF3C6, ACP1, MRPL18, RPS12, MGST2, UBE2L3, PSMG2, EIF4E2, COMMD6, SF3B6, UQCRH, HSPE1, CDC26, MORN2,
OSTC, NDUFA1, CIAO2A, RWDD1, HINT1, LSM2, C2orf76, PSMA1, HIGD2A, UBE2D2, MRPL33, TMEM14A, RWDD3, POLR2K, RPL26L1, SNX7, DBI, SCOC, ANAPC13, SUCLG1, TMEM14C, TIMM9, SKP1, HPF1, RPS13,
NDUFS5, SARNP, ATP5ME, IER3IP1, ORMDL1, DYNLL1, NDUFV2, PARK7, MFF, POMP, RARS2, RPS25, ASNSD1, SMIM20, RPL22L1, VPS29, TMEM126A, MRPL51, COX7A2L, MMADHC, LAMTOR3, PDCD5, COXFA4, SNRPD2, MDH1,
TMEM242, ATRAID, TXNDC12, TMEM126B, PRDX6, SSB, BCCIP, AIMP1, RPL11, TMEM256, CCDC167, NT5DC1, BUD31, POLR1D, TPRKB, COX7C, NEDD8, CENPH, YBEY, ECHDC1, NDUFB10, C11orf58, ZCRB1, ESD, MOCS2,
ATP5MF, MRPL32, MRPS9, LSM6, FKBP3, MED4, PPCS, SLC25A14, RWDD4, MTIF3, ZCCHC10, MRPL40, PHF5A, PON2, COX7A2, UBL5, ATP5PB, SEC61B, ATP5F1C, H2AZ1, SEM1, DEMA1, ARPC3, DNAJC8, PRKRA,
PRDX3, PTS, PRDX1, MRPL50, NDUFB4, DAD1, GTF3A, NDUFS4, COX4I1, GON7, NOP10, MPC1, HIGD1A, SNRPE, ATP6V0E1, COPS4, TIMM17A, TIMCC, METAP1, TMEM60, DUT, AP3S1, HPRT1, FUOM, LAMTOR4,
FANCL, RPL17, UFM1, TOMM5, ATXN10, COX6B1, COX5A, SOD1, LARP7, HSBP1, SRP9, FARSB, ATP5IF1, NBDY, DGUOK, DLD, ATP6V1E1, TRIAP1, EID1, HAUS1, RPS7, PPIH, PPA1, C1orf53, ARV1,
PFDN1, UBE2T, CENPW, ASF1A, RPL22, PFDN5, TMEM128, ARPC1A, UQCR10, RDH14, COA3, YAE1, THUMPD2, RPL24, COMMD8, RPL21, ARPC5, EXOSC8, MKKS, METTL18, UXT, ATG5, MRPL23, MYL6B, SLC35B3,
VBP1, UQCRB, BTF3, PPP1R7, RPL26, TAF9, PSMB1, SFXN4, COPS2, ABITRAM, PCMT1, NDUFA12, EIF1AX, CYB5B, MRPL13, ATG4A, SNRPD3, DNAJC15, PDCL3, RPS20, MRPL16, DUSP12, ADH5, MRPL1, ALG5,
IFTAP, SUCLA2, TIPRL, PMPCB, MRPL36, HIKESHI, PSMA4, NUTF2, HADHB, TMA7, PPA2, NDUFB11, SNX3, HDHD2, NAE1, SS18L2, WDR83OS, COQ2, ANAPC16, IRX2-DT, RPS3A, CBY1, TRAPPC3, PSMA3, PIGC,
GLRX3, ERH, RANBP1, PSMA2, SRI, RBIS, HMGN2, NDUFA13, HSBP1L1, TDP2, RPP40, VTA1, MED7, GCSH, PTMA, CFAP36, HNRNPA1, MAT2B, MRPS18C, CNBP, UQCRFS1, ZDHHC6, CMC4, INTS12, NDUFB2,
MRPS6, SPESP1, C19orf53, MRPL34, COPS9, HOXA10, BABAM2, SEPTIN2, NDUFAF8, MCU, SETD9, GNPAT, MRPS14, WASF1, PCNP, ATP5MC1, SDHD, ID1, TSTD3P, MTX2, STRAP, CHCHD10, PYURF, MRPL21, ORC3

Transcription factor: HMGN3 (high mobility group nucleosomal binding domain 3)
